# TG(18:2(9Z,12Z)/20:2n6/20:4(5Z,8Z,11Z,14Z))

Organism: Homo sapiens
Source: Harmonizome dataset HMDB Metabolites of Enzymes
Set type: metabolite
Association: protein-metabolite associations by manual literature curation
Measurement: association by literature curation

Genes (34):
APOA1 APOA4 APOA5 APOB APOC3 APOE CD36 CEL CES1 CETP CPT1A CPT1B CPT2 DGAT1 DGAT2 LIPA LIPC LIPE LIPF LIPG LPL MGLL MOGAT1 MOGAT2 MOGAT3
MTTP P4HB PLB1 PNLIP PNLIPRP1 PNLIPRP2 PNPLA3 PNPLA4 SLC27A1

Link: http://www.hmdb.ca/metabolites/HMDB52655
